# microtubule plus end polymerase activity

Organism: Drosophila melanogaster
Source: Gene Ontology annotations
Aspect: molecular function
Evidence codes: IBA biological aspect of ancestor; IEA electronic annotation

Catalysis of the transfer of tubulin dimers to the plus end of a microtubule. The reaction is reversible depending on the availability of dimers.

Genes annotated directly (1):
- msps (mini spindles): enables, IEA; IBA

Identifier: GO:0061863
Parent terms: is a transferase activity; is a catalytic activity, acting on a protein
